Organism: Homo sapiens
Source: Harmonizome dataset HPO Gene-Disease Associations
Set type: phenotype
Association: gene-phenotype associations by mapping disease genes to disease phenotypes
Measurement: association by data aggregation

Genes (39):
- ABCB11 (ATP binding cassette subfamily B member 11)
- APC (APC regulator of Wnt signaling pathway)
- AXIN1 (axin 1)
- CASP8 (caspase 8)
- CC2D2A (coiled-coil and C2 domain containing 2A)
- CDKN1C (cyclin dependent kinase inhibitor 1C)
- CTNNB1 (catenin beta 1)
- DIS3L2 (DIS3 like 3'-5' exoribonuclease 2)
- FAH (fumarylacetoacetate hydrolase)
- G6PC1 (glucose-6-phosphatase catalytic subunit 1)
- GPC3 (glypican 3)
- GPC4 (glypican 4)
- H19 (H19 imprinted maternally expressed transcript)
- HBB (hemoglobin subunit beta)
- HFE (homeostatic iron regulator)
- HMBS (hydroxymethylbilane synthase)
- HNF1A (HNF1 homeobox A)
- IGF2R (insulin like growth factor 2 receptor)
- INPP5E (inositol polyphosphate-5-phosphatase E)
- JAG1 (jagged canonical Notch ligand 1)
- KCNQ1OT1 (KCNQ1 opposite strand/antisense transcript 1)
- MET (MET proto-oncogene, receptor tyrosine kinase)
- MLH1 (mutL homolog 1)
- MSH2 (mutS homolog 2)
- MSH6 (mutS homolog 6)
- NSD1 (nuclear receptor binding SET domain protein 1)
- PDGFRL (platelet derived growth factor receptor like)
- PIK3CA (phosphatidylinositol-4,5-bisphosphate 3-kinase catalytic subunit alpha)
- PMS2 (PMS1 homolog 2, mismatch repair system component)
- POU6F2 (POU class 6 homeobox 2)
- RPGRIP1L (RPGRIP1 like)
- SERPINA1 (serpin family A member 1)
- SETBP1 (SET binding protein 1)
- SLC25A13 (solute carrier family 25 member 13)
- SLC37A4 (solute carrier family 37 member 4)
- TMEM67 (transmembrane protein 67)
- TP53 (tumor protein p53)
- UROD (uroporphyrinogen decarboxylase)
- WT1 (WT1 transcription factor)

Set: neoplasm of the liver
Link: http://compbio.charite.de/hpoweb/showterm?id=HP:0002896
